SRSF7 (Homo sapiens): relations recorded in curated interaction databases

SRSF7 interacts with AAR2 (BioGRID) [PMID 28515276]; ACE2 (BioGRID) [PMID 36057605]; ACIN1 (BioGRID) [PMID 33961781]; AIMP2 (BioGRID) [PMID 35546148]; ALYREF (BioGRID) [PMID 15998806]; AMOTL1 (HPRD) [PMID 16055720]; AMPD2 (BioGRID) [PMID 35831314]; ANLN (BioGRID) [PMID 31586073]; APOBEC3B (BioGRID) [PMID 33961781]; APOBEC3F (BioGRID) [PMID 33961781]; AQR (BioGRID) [PMID 33961781]; ARGLU1 (BioGRID) [PMID 33961781]; ARID1A (HPRD) [PMID 16055720]; ATF1 (BioGRID) [PMID 29884807]; AURKB (BioGRID) [PMID 31586073]; BARD1 (BioGRID) [PMID 22990118]; BCLAF1 (BioGRID) [PMID 33961781]; BIRC3 (BioGRID) [PMID 30948266]; BMI1 (IntAct/BioGRID) [PMID 34316702]; BRD4 (IntAct/BioGRID) [PMID 22761572, 31239290]; BTF3 (BioGRID) [PMID 33644029]; BTRC (BioGRID) [PMID 36199071]; BUD31 (BioGRID) [PMID 22939629]; CAD (HPRD) [PMID 16055720]; CALCOCO2 (BioGRID) [PMID 33545068].
SRSF7 interacts with CAND1 (IntAct/BioGRID) [PMID 21145461]; CASC3 (BioGRID) [PMID 33961781]; CCDC12 (BioGRID) [PMID 33961781]; CCDC9 (BioGRID) [PMID 33961781]; CCL1 (IntAct) [PMID 33179750]; CCNF (BioGRID) [PMID 33729478, 36114006]; CCNL1 (IntAct) [PMID 18216018]; CCNL2 (IntAct) [PMID 18216018]; CDC40 (BioGRID) [PMID 33961781]; CDC5L (IntAct/BioGRID) [PMID 20467437, 33961781]; CDK11A (IntAct/HPRD) [PMID 12501247, 23178491]; CDK19 (BioGRID/HPRD) [PMID 12501247]; CDK2 (BioGRID) [PMID 21319273]; CDK6 (IntAct/BioGRID) [PMID 22094256]; CDK9 (BioGRID) [PMID 26209609]; CEP135 (IntAct) [PMID 35709258]; CEP192 (IntAct) [PMID 35709258]; CEP250 (BioGRID) [PMID 23443559]; CEP63 (IntAct) [PMID 35709258]; CFDP1 (HPRD) [PMID 16055720]; CHCHD1 (BioGRID) [PMID 32877691]; CHD3 (BioGRID) [PMID 28977666]; CHD4 (BioGRID) [PMID 28977666]; CHERP (BioGRID) [PMID 33961781]; CHMP4B (BioGRID) [PMID 31586073].
SRSF7 interacts with CHTF18 (HPRD) [PMID 16055720]; CIT (BioGRID) [PMID 31586073]; CLK1 (IntAct/BioGRID) [PMID 26167880, 32296183, 33961781]; CLK2 (BioGRID) [PMID 33961781]; CLK3 (IntAct/BioGRID) [PMID 23602568, 33961781]; COP1 (BioGRID) [PMID 37689310]; COPS5 (IntAct/BioGRID) [PMID 21145461]; CPLX1 (HPRD) [PMID 14684736]; CPNE8 (BioGRID) [PMID 33961781]; CPSF1 (HPRD) [PMID 16055720]; CPSF4 (BioGRID) [PMID 33961781]; CPSF6 (HPRD) [PMID 16055720]; CRNKL1 (BioGRID) [PMID 33961781]; CTBP1 (IntAct) [PMID 31041561]; CTCF (BioGRID) [PMID 33961781]; CUL1 (IntAct/BioGRID) [PMID 21145461]; CUL2 (IntAct/BioGRID) [PMID 21145461]; CUL4B (IntAct/BioGRID) [PMID 21145461]; CUL5 (IntAct/BioGRID) [PMID 21145461]; CUL7 (BioGRID) [PMID 24711643]; CWC22 (BioGRID) [PMID 33961781]; DAP3 (BioGRID) [PMID 33961781]; DCAF12 (BioGRID) [PMID 37689310]; DCAF4 (BioGRID) [PMID 37689310]; DCAF6 (BioGRID) [PMID 37689310].
SRSF7 interacts with DDRGK1 (BioGRID) [PMID 32807901]; DDX21 (BioGRID) [PMID 22939629]; DDX23 (BioGRID) [PMID 34079125]; DDX28 (BioGRID) [PMID 33961781]; DDX39B (BioGRID) [PMID 27684187]; DDX3X (HPRD) [PMID 16055720]; DDX41 (IntAct) [PMID 25920683]; DDX46 (BioGRID) [PMID 33961781]; DDX50 (BioGRID) [PMID 33961781]; DHX15 (BioGRID) [PMID 22939629]; DHX30 (BioGRID/HPRD) [PMID 16055720, 33961781]; DHX36 (BioGRID) [PMID 33961781]; DHX8 (BioGRID) [PMID 33961781]; DHX9 (BioGRID) [PMID 22939629]; DIAPH1 (HPRD) [PMID 16055720]; DIDO1 (BioGRID) [PMID 30931476]; DKC1 (BioGRID) [PMID 33961781]; DOT1L (BioGRID) [PMID 35850772]; DPP4 (BioGRID) [PMID 34709727]; DUSP11 (BioGRID/HPRD) [PMID 9685386]; DYNC2I1 (IntAct/BioGRID) [PMID 27173435]; DYRK1A (BioGRID) [PMID 30773093]; E2F4 (BioGRID) [PMID 35253629]; ECT2 (BioGRID) [PMID 31586073]; EED (BioGRID) [PMID 24457600, 37689310].
SRSF7 interacts with EEF1G (BioGRID) [PMID 35831314]; EFTUD2 (BioGRID) [PMID 28515276]; EIF3D (BioGRID) [PMID 26344197]; EIF3I (BioGRID) [PMID 26344197]; EIF4A3 (IntAct/DIP/BioGRID) [PMID 23084401, 23085716]; ELK4 (IntAct/BioGRID) [PMID 31980649]; ENO1 (BioGRID) [PMID 22658674]; EP300 (BioGRID) [PMID 33742100]; EPRS1 (HPRD) [PMID 16055720]; ERAL1 (BioGRID) [PMID 33961781]; ESR1 (IntAct/BioGRID) [PMID 21182205]; ESR2 (BioGRID) [PMID 29509190]; EWSR1 (BioGRID) [PMID 24999758, 29884807]; EZH2 (BioGRID) [PMID 24457600, 36517590]; FAM120A (BioGRID) [PMID 33961781]; FASTKD2 (BioGRID) [PMID 33961781]; FBP1 (BioGRID) [PMID 32041737]; FBXO7 (BioGRID) [PMID 27503909]; FBXW7 (BioGRID) [PMID 33658012]; FOLR1 (BioGRID) [PMID 34185411]; FOXA1 (BioGRID) [PMID 30572598]; FOXC1 (BioGRID) [PMID 34551306]; FUS (BioGRID) [PMID 29884807]; FXR1 (BioGRID) [PMID 35194031]; FZR1 (BioGRID) [PMID 33306668].
SRSF7 interacts with GABARAP (IntAct) [PMID 20562859]; GABARAPL1 (IntAct) [PMID 20562859]; GABARAPL2 (IntAct) [PMID 20562859]; GADD45GIP1 (BioGRID) [PMID 33961781]; GAN (BioGRID) [PMID 26460568]; GLYR1 (BioGRID) [PMID 33961781]; GNL2 (BioGRID) [PMID 33961781]; GRAMD4 (BioGRID) [PMID 34841685]; GRB10 (IntAct/BioGRID) [PMID 31980649]; GTF3C1 (BioGRID) [PMID 22939629]; H3C1 (BioGRID) [PMID 26527279]; H3C10 (BioGRID) [PMID 26527279]; H3C11 (BioGRID) [PMID 26527279]; H3C12 (BioGRID) [PMID 26527279]; H3C2 (BioGRID) [PMID 26527279]; H3C3 (BioGRID) [PMID 26527279]; H3C4 (BioGRID) [PMID 26527279]; H3C6 (BioGRID) [PMID 26527279]; H3C7 (BioGRID) [PMID 26527279]; H3C8 (BioGRID) [PMID 26527279]; H4C1 (BioGRID) [PMID 30804502]; H4C11 (BioGRID) [PMID 30804502]; H4C12 (BioGRID) [PMID 30804502]; H4C13 (BioGRID) [PMID 30804502]; H4C14 (BioGRID) [PMID 30804502].
SRSF7 interacts with H4C15 (BioGRID) [PMID 30804502]; H4C16 (BioGRID) [PMID 30804502]; H4C2 (BioGRID) [PMID 30804502]; H4C3 (BioGRID) [PMID 30804502]; H4C4 (BioGRID) [PMID 30804502]; H4C5 (BioGRID) [PMID 30804502]; H4C6 (BioGRID) [PMID 30804502]; H4C8 (BioGRID) [PMID 30804502]; H4C9 (BioGRID) [PMID 30804502]; HDAC6 (BioGRID) [PMID 35676659]; HDGF (IntAct/BioGRID) [PMID 21907836]; HDLBP (BioGRID) [PMID 36244648]; HMGB1 (IntAct/BioGRID) [PMID 29721183]; HNF1A (BioGRID) [PMID 18160415]; HNRNPA1 (DIP/BioGRID) [PMID 15210956, 23085716]; HNRNPC (BioGRID) [PMID 33961781]; HNRNPF (BioGRID) [PMID 22939629]; HNRNPK (HPRD) [PMID 16055720]; HNRNPL (HPRD) [PMID 16055720]; HNRNPU (BioGRID/HPRD) [PMID 16055720, 22939629]; HP1BP3 (BioGRID) [PMID 22939629]; HSF1 (BioGRID) [PMID 36339263]; HSF2 (IntAct/BioGRID) [PMID 26496610]; HSPA8 (BioGRID) [PMID 32687490]; IFIT3 (IntAct) [PMID 21642987].
SRSF7 interacts with IGF2BP3 (BioGRID) [PMID 33961781]; IK (BioGRID) [PMID 22939629]; ILF2 (BioGRID) [PMID 22939629]; IREB2 (BioGRID) [PMID 33961781]; JUN (IntAct) [PMID 25609649]; KIF14 (BioGRID) [PMID 31586073]; KIF1C (BioGRID) [PMID 33961781]; KIF20A (BioGRID) [PMID 31586073]; KIF23 (BioGRID) [PMID 31586073]; L1TD1 (IntAct) [PMID 25702638]; LARP1 (BioGRID) [PMID 33961781]; LARP1B (BioGRID) [PMID 33961781]; LARP7 (BioGRID) [PMID 26725010, 33961781]; LIN28A (IntAct) [PMID 34816099]; LRRK2 (IntAct) [PMID 31046837]; LTV1 (BioGRID) [PMID 35831314]; LUC7L (IntAct/BioGRID) [PMID 32296183, 33961781]; LUC7L2 (IntAct/BioGRID) [PMID 25416956, 26186194, 31515488, 32296183]; LUC7L3 (BioGRID) [PMID 22939629]; LUZP4 (BioGRID) [PMID 25662211]; MAGOH (IntAct/BioGRID) [PMID 23084401]; MALAT1 (BioGRID) [PMID 28973437]; MALSU1 (BioGRID) [PMID 33961781]; MAP1LC3A (IntAct) [PMID 20562859]; MAP1LC3B (IntAct) [PMID 20562859].
SRSF7 interacts with MAPK14 (IntAct/BioGRID) [PMID 31980649]; MAPT (IntAct) [PMID 32812023, 35063084]; MATR3 (BioGRID) [PMID 29511296]; MAX (BIND) [PMID 12808131]; MEN1 (BioGRID) [PMID 35850772]; MEPCE (BioGRID) [PMID 29845934, 33961781]; METTL14 (IntAct/BioGRID) [PMID 29507755, 36597993]; MOV10 (BioGRID) [PMID 22658674, 33961781]; MRPL13 (BioGRID) [PMID 33961781]; MRPL15 (BioGRID) [PMID 33961781]; MRPL17 (BioGRID) [PMID 33961781]; MRPL18 (BioGRID) [PMID 33961781]; MRPL20 (BioGRID) [PMID 33961781]; MRPL28 (BioGRID) [PMID 33961781]; MRPL3 (BioGRID) [PMID 33961781]; MRPL32 (BioGRID) [PMID 33961781]; MRPL35 (BioGRID) [PMID 33961781]; MRPL42 (BioGRID) [PMID 33961781]; MRPL44 (BioGRID) [PMID 33961781]; MRPL48 (BioGRID) [PMID 33961781]; MRPL50 (BioGRID) [PMID 33961781]; MRPL51 (BioGRID) [PMID 33961781]; MRPL52 (BioGRID) [PMID 33961781]; MRPL55 (BioGRID) [PMID 33961781]; MRPL9 (BioGRID) [PMID 33961781].
SRSF7 interacts with MRPS10 (BioGRID) [PMID 33961781]; MRPS11 (BioGRID) [PMID 33961781]; MRPS14 (BioGRID) [PMID 33961781]; MRPS15 (BioGRID) [PMID 33961781]; MRPS18A (BioGRID) [PMID 33961781]; MRPS18B (BioGRID) [PMID 33961781]; MRPS18C (BioGRID) [PMID 33961781]; MRPS2 (BioGRID) [PMID 33961781]; MRPS23 (BioGRID) [PMID 33961781]; MRPS24 (BioGRID) [PMID 33961781]; MRPS25 (BioGRID) [PMID 33961781]; MRPS26 (BioGRID) [PMID 33961781]; MRPS27 (BioGRID) [PMID 33961781]; MRPS28 (BioGRID) [PMID 33961781]; MRPS31 (BioGRID) [PMID 33961781]; MRPS33 (BioGRID) [PMID 33961781]; MRPS34 (BioGRID) [PMID 33961781]; MRPS35 (BioGRID) [PMID 33961781]; MRPS5 (BioGRID) [PMID 33961781]; MRPS7 (BioGRID) [PMID 33961781]; MRPS9 (BioGRID) [PMID 33961781]; MSH2 (BioGRID) [PMID 22939629]; MTERF3 (BioGRID) [PMID 33961781]; MYC (BIND/BioGRID) [PMID 12808131, 35013218, 36424410]; MYCN (BioGRID) [PMID 35013218].
SRSF7 interacts with MYZAP (HPRD) [PMID 16055720]; MZT1 (IntAct/BioGRID) [PMID 26496610]; NCBP1 (IntAct) [PMID 32960270]; NCBP2 (IntAct) [PMID 32960270]; NCBP3 (IntAct/BioGRID) [PMID 32960270, 33961781]; NCOA5 (BioGRID) [PMID 33961781]; NDN (IntAct/BioGRID) [PMID 32529326]; NEDD4 (BioGRID/HPRD) [PMID 16055720]; NEDD8 (IntAct/BioGRID) [PMID 21145461]; NFIA (BioGRID) [PMID 22939629]; NGRN (BioGRID) [PMID 33961781]; NKRF (BioGRID) [PMID 33961781]; NKTR (BioGRID) [PMID 33961781]; NLRP7 (BioGRID) [PMID 33838681]; NMRAL1 (BioGRID) [PMID 31796584]; NR2C2 (BioGRID) [PMID 30463901]; NTRK1 (BioGRID) [PMID 25921289]; NUDT21 (HPRD) [PMID 16055720]; NUP43 (BioGRID) [PMID 37689310]; NUPR1 (BioGRID) [PMID 32780723]; NXF1 (IntAct/BioGRID/HPRD) [PMID 15184380, 15210956, 17036044, 22658674]; OBSL1 (BioGRID) [PMID 24711643]; OGT (BioGRID) [PMID 32994395]; PAN2 (BioGRID) [PMID 23398456]; PAXIP1 (BioGRID) [PMID 22990118].
SRSF7 interacts with PCBP2 (HPRD) [PMID 8871564]; PDCD7 (HPRD) [PMID 15146077]; PHAX (BioGRID) [PMID 33961781]; PINK1 (BioGRID) [PMID 31300519]; PLEKHA4 (BioGRID) [PMID 31091453]; PNN (BioGRID) [PMID 33961781]; POC5 (IntAct) [PMID 35709258]; POLR2A (HPRD) [PMID 16055720]; POLR2B (HPRD) [PMID 16055720]; POLR2C (HPRD) [PMID 16055720]; POLR2E (HPRD) [PMID 16055720]; POLR2M (HPRD) [PMID 16055720]; POLR3A (HPRD) [PMID 16055720]; PPIE (BioGRID) [PMID 27684187, 33961781]; PPIG (BioGRID) [PMID 33961781]; PPP1CA (BioGRID) [PMID 22939629]; PPP1CC (BioGRID) [PMID 30344098]; PPRC1 (BioGRID) [PMID 33961781]; PRC1 (BioGRID) [PMID 31586073]; PRKACA (IntAct) [PMID 22677170]; PRKN (BioGRID) [PMID 35256949]; PRKRA (BioGRID) [PMID 33961781]; PRKRIP1 (BioGRID) [PMID 35831314]; PRP4K (BioGRID) [PMID 33961781]; PRPF3 (BioGRID) [PMID 22939629].
SRSF7 interacts with PRPF38A (IntAct/BioGRID) [PMID 32296183]; PRPF40A (BioGRID) [PMID 33961781]; PRPF6 (BioGRID) [PMID 22939629]; PRPF8 (HPRD) [PMID 16055720]; PTCD1 (BioGRID) [PMID 33961781]; PTCD3 (BioGRID) [PMID 33961781]; PTEN (BioGRID) [PMID 32249768]; RAF1 (BioGRID) [PMID 36244648]; RALY (BioGRID) [PMID 33961781]; RAPGEF2 (HPRD) [PMID 16055720]; RB1CC1 (BioGRID) [PMID 34226595]; RBBP6 (IntAct/BioGRID) [PMID 18230642, 18624398, 33961781]; RBBP7 (BioGRID) [PMID 37689310]; RBM22 (BioGRID) [PMID 33961781]; RBM25 (BioGRID) [PMID 33961781]; RBM39 (BioGRID) [PMID 16051665, 28302793, 33961781]; RBM45 (BioGRID) [PMID 33961781]; RBM8A (DIP) [PMID 23085716]; RBMXL1 (BioGRID) [PMID 33961781]; RC3H1 (BioGRID) [PMID 30209976]; RC3H2 (BioGRID) [PMID 30209976]; RCC1L (BioGRID) [PMID 33961781]; RECQL4 (BioGRID) [PMID 29229926]; RELA (BioGRID) [PMID 25331947]; REST (BioGRID) [PMID 27976729].
SRSF7 interacts with RIN3 (IntAct/BioGRID) [PMID 32552912]; RIOK1 (BioGRID) [PMID 21081503]; RNF113A (BioGRID) [PMID 35819319]; RNF31 (BioGRID) [PMID 27545878]; RNPS1 (IntAct/BioGRID) [PMID 17353931, 32296183, 33961781]; RPAP2 (HPRD) [PMID 16055720]; RPAP3 (HPRD) [PMID 16055720]; RPL11 (BioGRID) [PMID 35831314]; RPL38 (BioGRID) [PMID 35831314]; RPS15 (BioGRID) [PMID 33961781]; RPS3A (HPRD) [PMID 16055720]; RPUSD3 (BioGRID) [PMID 33961781]; RRP1B (IntAct) [PMID 20926688]; S100A9 (BioGRID) [PMID 22939629]; SAFB (BioGRID) [PMID 22939629]; SAP18 (BioGRID) [PMID 22939629]; SART1 (BioGRID) [PMID 22939629]; SCAF1 (BioGRID) [PMID 33961781]; SDCBP (IntAct/BioGRID) [PMID 25416956, 32296183]; SEPTIN2 (BioGRID) [PMID 22939629]; SEPTIN7 (BioGRID) [PMID 22939629]; SF1 (IntAct) [PMID 26420826]; SF3A1 (BioGRID) [PMID 22939629]; SF3A2 (IntAct/BioGRID) [PMID 17332742]; SF3B3 (BioGRID) [PMID 22939629].
SRSF7 interacts with SF3B6 (BioGRID) [PMID 22939629]; SFPQ (BioGRID) [PMID 22939629]; SH3KBP1 (BioGRID) [PMID 19531213]; SIRT2 (BioGRID) [PMID 35066290]; SKIC2 (BioGRID) [PMID 33961781]; SKIC3 (BioGRID) [PMID 33961781]; SLFN11 (BioGRID) [PMID 33863777]; SMARCC1 (HPRD) [PMID 16055720]; SNIP1 (BioGRID) [PMID 30404004]; SNRNP25 (HPRD) [PMID 15146077]; SNRNP40 (BioGRID) [PMID 37689310]; SNRNP70 (BioGRID) [PMID 29802200]; SNRPA1 (BioGRID) [PMID 22939629]; SNRPB (BioGRID) [PMID 35831314]; SNRPD1 (BioGRID/HPRD) [PMID 15146077, 35831314]; SNRPD2 (BioGRID/HPRD) [PMID 15146077, 35831314]; SNRPD3 (BioGRID/HPRD) [PMID 15146077, 35831314]; SNRPE (BioGRID/HPRD) [PMID 15146077, 35831314]; SNRPF (HPRD) [PMID 15146077]; SNRPG (HPRD) [PMID 15146077]; SNU13 (BioGRID) [PMID 22939629]; SNW1 (IntAct/BioGRID) [PMID 20467437, 33961781]; SON (BioGRID) [PMID 22939629, 33961781]; SREK1 (BioGRID/HPRD) [PMID 14559993, 33961781]; SRPK1 (IntAct/BioGRID) [PMID 23602568, 33961781].
SRSF7 interacts with SRPK2 (IntAct/BioGRID) [PMID 23602568, 33961781]; SRRM1 (BioGRID) [PMID 16159877, 33961781]; SRRM2 (BioGRID) [PMID 33961781]; SRRT (BioGRID) [PMID 33961781]; SRSF1 (DIP/BioGRID) [PMID 23085716, 24981860, 26344197, 33961781]; SRSF10 (BioGRID) [PMID 33961781]; SRSF11 (BioGRID) [PMID 22939629]; SRSF3 (BioGRID) [PMID 26344197, 33961781]; SRSF5 (BioGRID) [PMID 22939629, 33961781]; SRSF6 (BioGRID) [PMID 26344197, 33961781]; SRSF8 (BioGRID) [PMID 33961781]; SRSF9 (BioGRID) [PMID 26344197, 33961781]; STAU1 (BioGRID) [PMID 23125841, 30948266]; STAU2 (BioGRID) [PMID 33961781]; STIP1 (BioGRID) [PMID 33239621]; STT3B (BioGRID) [PMID 22939629]; SUDS3 (BioGRID) [PMID 35831314]; SUGP2 (BioGRID) [PMID 33961781]; SUPV3L1 (BioGRID) [PMID 33961781]; SURF4 (BioGRID) [PMID 22939629]; SUZ12 (BioGRID) [PMID 24457600]; TAF1 (BIND) [PMID 12808131]; TAF15 (BioGRID) [PMID 29884807]; TARDBP (BioGRID) [PMID 20020773]; TCF7L2 (IntAct/BioGRID) [PMID 30833792].
SRSF7 interacts with TFIP11 (BioGRID) [PMID 33961781]; TFPI (BioGRID) [PMID 22939629]; THAP12 (BioGRID) [PMID 33961781]; THRAP3 (BioGRID/HPRD) [PMID 16055720, 33961781, 35831314]; TIPARP (BioGRID) [PMID 35439318]; TM9SF2 (BioGRID) [PMID 22939629]; TMPO (BioGRID) [PMID 28902428]; TNF (BioGRID) [PMID 27545878]; TNIP2 (BioGRID) [PMID 27609421]; TRA2A (BioGRID) [PMID 26186194, 33961781]; TRA2B (BioGRID) [PMID 22939629, 24981860, 26344197, 33961781]; TRIM31 (BioGRID) [PMID 34650049]; TRIM55 (BioGRID) [PMID 22939629]; TRIM67 (BioGRID) [PMID 36215168]; TRUB2 (BioGRID) [PMID 33961781]; TWNK (BioGRID) [PMID 33961781]; U2AF1 (BioGRID) [PMID 22939629]; U2AF2 (BioGRID) [PMID 22939629, 26641092]; U2SURP (BioGRID) [PMID 33961781]; UFL1 (BioGRID) [PMID 32807901]; UPF1 (BioGRID) [PMID 33961781]; URI1 (HPRD) [PMID 16055720]; USP14 (BioGRID) [PMID 30425250]; USP39 (BioGRID) [PMID 22939629]; VASN (BioGRID) [PMID 22939629].
SRSF7 interacts with VRK1 (BioGRID) [PMID 28927264]; WBP2 (HPRD) [PMID 16055720]; WDR33 (BioGRID) [PMID 33961781]; WDR5 (BioGRID) [PMID 33022573]; WDTC1 (BioGRID) [PMID 37689310]; WWP2 (BioGRID) [PMID 31048545]; XAB2 (BioGRID) [PMID 33961781]; XPO1 (BioGRID) [PMID 26673895]; XRCC6 (BioGRID) [PMID 30585729]; YAP1 (BioGRID) [PMID 30472188]; YBX1 (BioGRID/HPRD) [PMID 15146077, 16055720, 33961781, 35831314]; YBX3 (BioGRID) [PMID 33961781]; YTHDC1 (BioGRID) [PMID 33961781]; YWHAE (BioGRID) [PMID 19608861]; YWHAQ (IntAct) [PMID 17353931]; ZBTB1 (BioGRID) [PMID 24657165]; ZC3H14 (BioGRID) [PMID 33961781]; ZC3H18 (IntAct/BioGRID) [PMID 29298432, 33961781]; ZCCHC3 (BioGRID) [PMID 33961781]; ZCCHC8 (BioGRID) [PMID 33961781]; ZFR (BioGRID) [PMID 33961781]; ZNF326 (BioGRID) [PMID 33961781]; ZNF512 (BioGRID) [PMID 33961781]; ZNF574 (BioGRID) [PMID 33961781]; ZNF638 (BioGRID) [PMID 33961781].
SRSF7 interacts with ZRANB1 (BioGRID) [PMID 35944360]; ZRANB2 (BioGRID) [PMID 22939629].
SRSF7 is in a complex with ACIN1 (CORUM) [PMID 12226669]; ALYREF (CORUM) [PMID 12226669]; AQR (CORUM) [PMID 12226669]; BCAS2 (CORUM) [PMID 12226669]; BUD13 (CORUM) [PMID 12226669]; BUD31 (CORUM) [PMID 12226669]; CACTIN (CORUM) [PMID 12226669]; CD2BP2 (CORUM) [PMID 12226669]; CDC40 (CORUM) [PMID 12226669]; CDC5L (CORUM) [PMID 12226669]; CDK12 (CORUM) [PMID 12226669]; CFAP20 (CORUM) [PMID 12226669]; CIRBP (CORUM) [PMID 12226669]; CPSF6 (CORUM) [PMID 12226669]; CRNKL1 (CORUM) [PMID 12226669]; CTNNBL1 (CORUM) [PMID 12226669]; CWC15 (CORUM) [PMID 12226669]; CWC22 (CORUM) [PMID 12226669]; DDX17 (CORUM) [PMID 12226669]; DDX23 (CORUM) [PMID 12226669]; DDX39B (CORUM) [PMID 12226669]; DDX3X (CORUM) [PMID 12226669]; DDX41 (CORUM) [PMID 12226669]; DDX46 (CORUM) [PMID 12226669]; DDX5 (CORUM) [PMID 12226669].
SRSF7 is in a complex with DHX15 (CORUM) [PMID 12226669]; DHX16 (CORUM) [PMID 12226669]; DHX38 (CORUM) [PMID 12226669]; DHX8 (CORUM) [PMID 12226669]; DHX9 (CORUM) [PMID 12226669]; DNAJC8 (CORUM) [PMID 12226669]; EFTUD2 (CORUM) [PMID 12226669]; EIF4A3 (CORUM) [PMID 12226669]; ESS2 (CORUM) [PMID 12226669]; HTATSF1 (CORUM) [PMID 12226669]; IGF2BP3 (CORUM) [PMID 12226669]; IK (CORUM) [PMID 12226669]; ISY1 (CORUM) [PMID 12226669]; LSM2 (CORUM) [PMID 12226669]; LSM3 (CORUM) [PMID 12226669]; LSM4 (CORUM) [PMID 12226669]; LSM6 (CORUM) [PMID 12226669]; LSM7 (CORUM) [PMID 12226669]; LUC7L3 (CORUM) [PMID 12226669]; MAGOH (CORUM) [PMID 12226669]; MFAP1 (CORUM) [PMID 12226669]; MOV10 (CORUM) [PMID 12226669]; MTREX (CORUM) [PMID 12226669]; NCBP1 (CORUM) [PMID 12226669]; NCBP2 (CORUM) [PMID 12226669].
SRSF7 is in a complex with NUDT21 (CORUM) [PMID 12226669]; PABPC1 (CORUM) [PMID 12226669]; PAXBP1 (CORUM) [PMID 12226669]; PDCD7 (CORUM) [PMID 15146077]; PLRG1 (CORUM) [PMID 12226669]; PPIE (CORUM) [PMID 12226669]; PPIH (CORUM) [PMID 12226669]; PPIL1 (CORUM) [PMID 12226669]; PPIL2 (CORUM) [PMID 12226669]; PPIL3 (CORUM) [PMID 12226669]; PPM1G (CORUM) [PMID 12226669]; PPWD1 (CORUM) [PMID 12226669]; PRKRIP1 (CORUM) [PMID 15146077]; PRP4K (CORUM) [PMID 12226669]; PRPF18 (CORUM) [PMID 12226669]; PRPF19 (CORUM) [PMID 12226669]; PRPF3 (CORUM) [PMID 12226669]; PRPF31 (CORUM) [PMID 12226669]; PRPF4 (CORUM) [PMID 12226669]; PRPF40A (CORUM) [PMID 12226669]; PRPF6 (CORUM) [PMID 12226669]; PRPF8 (CORUM) [PMID 12226669]; PUF60 (CORUM) [PMID 12226669]; RBM15 (CORUM) [PMID 12226669]; RBM17 (CORUM) [PMID 12226669].
SRSF7 is in a complex with RBM22 (CORUM) [PMID 12226669]; RBM25 (CORUM) [PMID 12226669]; RBM39 (CORUM) [PMID 12226669]; RBM8A (CORUM) [PMID 12226669]; RNPS1 (CORUM) [PMID 12226669]; SART1 (CORUM) [PMID 12226669]; SF1 (CORUM) [PMID 12226669]; SF3A1 (CORUM) [PMID 12226669]; SF3A2 (CORUM) [PMID 12226669]; SF3A3 (CORUM) [PMID 12226669]; SF3B1 (CORUM) [PMID 12226669]; SF3B2 (CORUM) [PMID 12226669]; SF3B3 (CORUM) [PMID 12226669]; SF3B4 (CORUM) [PMID 12226669]; SF3B6 (CORUM) [PMID 12226669]; SLU7 (CORUM) [PMID 12226669]; SMNDC1 (CORUM) [PMID 12226669]; SMU1 (CORUM) [PMID 12226669]; SNRNP200 (CORUM) [PMID 12226669]; SNRNP25 (CORUM) [PMID 15146077]; SNRNP27 (CORUM) [PMID 12226669]; SNRNP35 (CORUM) [PMID 15146077]; SNRNP40 (CORUM) [PMID 12226669]; SNRNP48 (CORUM) [PMID 15146077]; SNRNP70 (CORUM) [PMID 12226669].
SRSF7 is in a complex with SNRPA (CORUM) [PMID 12226669]; SNRPA1 (CORUM) [PMID 12226669]; SNRPB (CORUM) [PMID 12226669, 15146077]; SNRPB2 (CORUM) [PMID 12226669]; SNRPC (CORUM) [PMID 12226669]; SNRPD1 (CORUM) [PMID 12226669, 15146077]; SNRPD2 (CORUM) [PMID 12226669, 15146077]; SNRPD3 (CORUM) [PMID 12226669, 15146077]; SNRPE (CORUM) [PMID 12226669, 15146077]; SNRPF (CORUM) [PMID 12226669, 15146077]; SNRPG (CORUM) [PMID 12226669, 15146077]; SNU13 (CORUM) [PMID 12226669]; SNW1 (CORUM) [PMID 12226669]; SPEN (CORUM) [PMID 12226669]; SRRM1 (CORUM) [PMID 12226669]; SRRM2 (CORUM) [PMID 12226669]; SRRT (CORUM) [PMID 12226669]; SRSF1 (CORUM) [PMID 12226669]; SRSF11 (CORUM) [PMID 12226669]; SRSF2 (CORUM) [PMID 12226669]; SRSF3 (CORUM) [PMID 12226669]; SRSF4 (CORUM) [PMID 12226669]; SRSF5 (CORUM) [PMID 12226669]; SRSF6 (CORUM) [PMID 12226669]; SRSF9 (CORUM) [PMID 12226669].
SRSF7 is in a complex with SYF2 (CORUM) [PMID 12226669]; TCERG1 (CORUM) [PMID 12226669]; TFIP11 (CORUM) [PMID 12226669]; THOC1 (CORUM) [PMID 12226669]; THOC2 (CORUM) [PMID 12226669]; THOC3 (CORUM) [PMID 12226669]; THOC5 (CORUM) [PMID 12226669]; THOC6 (CORUM) [PMID 12226669]; THOC7 (CORUM) [PMID 12226669]; TOE1 (CORUM) [PMID 15146077]; TRA2B (CORUM) [PMID 12226669]; TRIR (CORUM) [PMID 12226669]; TXNL4A (CORUM) [PMID 12226669]; U2AF1 (CORUM) [PMID 12226669]; U2AF2 (CORUM) [PMID 12226669]; U2SURP (CORUM) [PMID 12226669]; USP39 (CORUM) [PMID 12226669]; VIRMA (CORUM) [PMID 12226669]; WBP11 (CORUM) [PMID 12226669]; WTAP (CORUM) [PMID 12226669]; XAB2 (CORUM) [PMID 12226669]; YBX1 (CORUM) [PMID 15146077]; ZNF207 (CORUM) [PMID 12226669].